Organism: Homo sapiens
Source: miEAA, miRWalk GO mature

microRNAs (15):
hsa-miR-484 hsa-miR-149-5p hsa-let-7b-5p hsa-miR-15a-5p hsa-miR-98-5p hsa-miR-615-3p hsa-miR-421 hsa-miR-25-3p hsa-let-7e-5p hsa-miR-769-3p hsa-miR-16-5p hsa-miR-138-5p hsa-miR-26b-5p hsa-miR-103a-3p hsa-miR-122-5p

microRNA set: GO0005964 phosphorylase kinase complex
